Organism: Homo sapiens
Source: Harmonizome dataset Reactome Pathways
Set type: pathway
Association: protein-pathway associations from curated pathways
Measurement: association by literature curation

Genes (24):
- MAPKAPK2 (MAPK activated protein kinase 2)
- MEF2C (myocyte enhancer factor 2C)
- MAPK7 (mitogen-activated protein kinase 7)
- MAPK1 (mitogen-activated protein kinase 1)
- RPS6KA1 (ribosomal protein S6 kinase A1)
- ATF1 (activating transcription factor 1)
- ELK1 (ETS transcription factor ELK1)
- DUSP3 (dual specificity phosphatase 3)
- DUSP7 (dual specificity phosphatase 7)
- RPS6KA5 (ribosomal protein S6 kinase A5)
- RPS6KA2 (ribosomal protein S6 kinase A2)
- MEF2A (myocyte enhancer factor 2A)
- PPP2R1A (protein phosphatase 2 scaffold subunit Aalpha)
- CREB1 (cAMP responsive element binding protein 1)
- DUSP6 (dual specificity phosphatase 6)
- PPP2CA (protein phosphatase 2 catalytic subunit alpha)
- PPP2CB (protein phosphatase 2 catalytic subunit beta)
- DUSP4 (dual specificity phosphatase 4)
- MAPK14 (mitogen-activated protein kinase 14)
- RPS6KA3 (ribosomal protein S6 kinase A3)
- MAPK11 (mitogen-activated protein kinase 11)
- PPP2R5D (protein phosphatase 2 regulatory subunit B'delta)
- MAPK3 (mitogen-activated protein kinase 3)
- PPP2R1B (protein phosphatase 2 scaffold subunit Abeta)

Set: Nuclear Events (kinase and transcription factor activation)
Link: http://www.reactome.org/PathwayBrowser/#/R-HSA-198725
